# cell cycle G1/S phase transition (GO:0044843)

Organism: Caenorhabditis elegans
Source: WormEnrichr library Coexpression Predicted GO Biological Process 2018
Set type: genes predicted for the term from their co-expression with genes already linked to it

Genes (82):
gex-3, dscc-1, wrm-1, cam-1, let-418, T07F8.4, pig-1, div-1, sur-2, lsy-12, cdl-1, zen-4, pup-2, rsa-2, C33A11.2, mab-20, tlk-1, ced-9, sys-1, dog-1, gon-4, srgp-1, cdc-25.2, capg-1, alg-2,
scc-3, aph-1, spd-2, ced-4, sex-1, let-526, scc-1, phf-10, panl-3, plk-1, hda-1, cyk-4, lin-54, hcp-6, unc-84, pkn-1, ztf-3, mig-13, egl-27, hmp-1, lag-1, swd-2.2, icp-1, tam-1, spdl-1,
apr-1, efn-4, cdc-14, cya-1, unc-59, ntl-9, spr-5, gfl-1, eya-1, hmg-1.2, ulp-2, gon-14, ani-1, cnt-2, cdt-1, swsn-1, wnk-1, orc-1, mcm-7, ham-1, dsh-2, top-2, swsn-2.2, cic-1, mep-1,
hlh-14, pbrm-1, lin-36, unc-71, coh-1, szy-20, cht-1
